GO term: mitochondrial intermembrane space
Species: Candida albicans SC5314
Database: Gene Ontology annotations
Description: The region between the inner and outer lipid bilayers of the mitochondrial envelope.
Identifier: GO:0005758
Synonyms: mitochondrial envelope lumen
Parent terms: is a organelle envelope lumen; part of mitochondrial envelope
Child terms with annotated genes: mitochondrial intermembrane space chaperone complex (1)
Aspect: cellular component
Evidence codes: IBA biological aspect of ancestor; IDA direct assay; IEA electronic annotation

Genes annotated directly (4):
- CAALFM_C302270WA (uncharacterized protein): located in, IEA
- HOG1 (mitogen-activated protein kinase): located in, IEA
- HSP60 (chaperone ATPase): located in, IEA
- SOD1 (superoxide dismutase): located in, IDA PMID:28033429

Genes annotated directly: is active in, IBA (15):
CAALFM_CR09620CA, RIB4, CYC1, CAALFM_CR10280WA, CAALFM_C301780CA, RIB3, COX19, CAALFM_C407140WA, CAALFM_C500850CA, CAALFM_C401140CA, PRD1, MIA40, COX17, CAALFM_C205480CA, CAALFM_C701690WA

Further genes annotated to more specific terms (1):
- TIM13 (protein translocase subunit)
